# RNA Polymerase I Promoter Clearance

Organism: Homo sapiens
Source: Harmonizome dataset Reactome Pathways 2024
Set type: pathway
Association: protein-pathway associations from curated pathways
Measurement: association by literature curation

Genes (78):
GTF2H4 RRN3 POLR2E ERCC6 RBBP7 MNAT1 GTF2H3 H2BC9 GTF2H5 POLR1E HDAC1 TAF1B H2BC15 POLR2K GATAD2A MTA3 H3C15 H2BC12 POLR1A H2BC21 H2BC1 H2BC4 CCNH H2BC26 H2AJ
GTF2H2 ERCC3 KAT2A H2AC4 RBBP4 MAPK3 GTF2H1 H2BC3 POLR1G H2AZ2 H2BC12L MTA1 H2BC13 TAF1C H2AC6 MTA2 CHD4 CBX3 CHD3 H3-3A POLR1F KAT2B POLR2L EHMT2 H3C8
H2BC5 H2AC7 POLR1D GATAD2B POLR2H MBD3 POLR1H POLR1B TAF1A POLR2F TAF1D H2AC14 MBD2 H2AX H2BC14 UBTF H2AC20 H2BC11 TTF1 H2AB1 CDK7 POLR1C TBP HDAC2 H2AC18
H2BC17 H4C1 ERCC2

Link: https://reactome.org/PathwayBrowser/#/R-HSA-73854
